Gene set: Herpes zoster ophthalmicus
Species: Homo sapiens
Database: Enrichr library Rare Diseases AutoRIF ARCHS4 Predictions
Set type: genes associated with a disease
Resource: https://amp.pharm.mssm.edu/geneshot/

Genes (200):
LITAF, PLBD1, ARAP1, IL10RA, MXD1, STX11, SELPLG, ALOX5, CYTH4, NCF4, LILRA2, HRH2, HLA-A, FMNL1, MYD88, EMILIN2, TLR4, ATG16L2, SIGLEC9, TLR2, TNFRSF10C, LILRA5, CPPED1, CHST15, LAPTM5,
ELL, SIRPB1, CLEC4E, LILRA1, HLA-E, STK40, MGAT1, STAT6, OGFRL1, ARHGAP30, NBEAL2, WIPF1, NINJ1, FCGRT, DDX60L, LYN, TRIM25, IRF1, SLC15A3, NOD2, RIN3, TAP1, ITGAX, AP5B1, MYO1F,
ARRB2, ARHGAP27, THEMIS2, DPEP2, TLR8, HCK, CEBPB, RASGRP4, SPI1, MPEG1, FCER1G, SIGLEC5, SIRPB2, TBXAS1, ADAM8, AOAH, VNN2, LILRB2, LGALS9, DHX58, ADA2, SBNO2, CYBB, PIK3AP1, C5AR1,
ADGRG3, GRK2, NCF1C, P2RY13, NLRC4, CEACAM3, NCF2, GPSM3, PTAFR, APOBR, HCLS1, SLC7A7, PLEKHO2, AMPD3, TNIP1, CXCR2, CTSZ, C2, PSAP, TNFAIP2, EFHD2, LILRA6, IFNGR2, CYBA, NCF1,
TYROBP, CD302, TOM1, STXBP2, GRN, ELF4, ABTB1, RXRA, RNF149, LRRC25, RNF19B, SIGLEC14, CCR5, SECTM1, TYMP, GBP2, NCF1B, PILRA, SIGLEC1, RASSF2, WAS, EHBP1L1, ADGRE2, ITGAM, ZDHHC18,
GLT1D1, IL17RA, ICAM1, MYO9B, SMAP2, KCNQ1, ARHGAP4, CD14, ARHGAP25, RHOG, HLA-C, BCL3, FGR, ADGRE5, CCR1, TLR1, UNC13D, TGFB1, CLEC7A, SQOR, LRG1, ARHGAP45, HK3, EVI2B, OSCAR,
LSP1, SLC11A1, ACSL1, UNC93B1, LCP1, R3HDM4, SLC43A2, CD68, TNFRSF1B, ITM2B, TMEM127, NFAM1, FPR2, MNDA, LILRB4, VASP, NAMPT, CSF2RB, PRKCD, IGF2R, RPS6KA1, NADK, CYTH1, PPP1R18, VSIR,
VAV1, AC018755.18, IL6R, CYP4F3, LILRB3, GNAI2, SIRPA, BCL6, NCKAP1L, FPR1, GMIP, CXCR1, PLCB2, OGFR, DOK3, CD300LB, CTSS, PLXNC1, LCP2, AQP9, RELT, EHD1, TCIRG1, PIK3R5, MAN2B1
